Relations of Homo sapiens HCN4 in MSigDB transcription factor motif sets, through Pathway Commons

HCN4 has its expression controlled by AR; ATF3; EGR1; EGR2; EGR3; ESR1; ESRRA; HSF1; MEIS1; MTF1; PAX4; PITX2; POU2F1; SF1; SP1; STAT5A; STAT5B; TAL1; TCF3; ZBTB14; ZEB1.